Organism: Homo sapiens
Source: TFLink, small- and large-scale evidence

Targets (1):
UPF1

Transcription factor: SMG6 (SMG6 nonsense mediated mRNA decay factor)
